# U251 Secretory S4 30609389

Organism: Homo sapiens
Source: Enrichr library SubCell BarCode
Set type: proteins located in a subcellular compartment
Resource: http://www.subcellbarcode.org/

Genes (241):
SLC2A1, CD47, SLC1A5, ADGRL2, CD274, KCNQ5, PANX1, VEPH1, ALDH3B1, S1PR3, TMEM51, ARL15, CHIC2, ABCC3, RELL1, EPB41L5, GNA13, DAAM1, EFR3A, JAK1, RHOBTB3, PI4KA, PKN3, CNEP1R1, BMP2K,
BBC3, ABCC4, JAM2, CADM4, SLITRK6, CEP15, ALCAM, SLC12A2, RAB24, RGS20, ADGRA2, JAM3, MYO1C, FAM171A1, CNNM2, SVIP, GNB2, INSR, SERPINE2, PCDHGB1, FAS, CNNM4, HYCC1, NPTN, SLC4A7,
EPHB4, SLC6A6, LRRC8D, ATP2B4, STS, LRRC17, CPT1A, CD44, ABCC1, SLCO3A1, C1orf159, PIP5K1A, CAPN5, ADCY6, CDH4, MBLAC2, EDIL3, SARAF, MPZL1, S1PR1, HRAS, RHBDF2, ZDHHC8, DEF6, CD58,
OCLN, PRNP, SLC3A2, JUP, MPV17L2, RPL23, ITGB4, MDFIC, PKP2, SLC26A2, PTK7, TMEM35B, ADCY9, SLC2A3, CTNND1, CLMP, PIGQ, SLC29A1, APOM, CBARP, ATP1A3, LGALS9, PTPRE, GNA11, GNAO1,
CDH6, ATP1B1, SLC6A9, EPHA2, SLC43A3, FAM234A, PTPRA, SNAP23, MYO1B, ADAMTS4, ERBB2, SLC16A10, ATP1A1, NECTIN3, SLC7A6, ZDHHC5, MPC2, STX4, PCNX1, FYN, CYBRD1, LRRC8A, RALA, KIAA1549L, CASK,
FRMD5, DCUN1D3, EMD, PVR, ELFN2, TMEM214, PAG1, LSAMP, ADCY3, CCNYL1, CTDNEP1, AXL, SLC16A7, STXBP3, SLC16A3, FMNL2, SLC16A1, SLC8A1, ALG14, POPDC3, CDH2, ATP10D, RELL2, ATP2B1, ADCY7,
SLC9A2, INPP5A, EPB41L4A, ZDHHC18, ILDR2, RFTN1, L1CAM, RAP2C, TRIM13, GDF15, BTC, NECTIN2, SPRED1, FARP1, SLC1A4, CAV1, LRRC8E, SLC26A6, ARL4C, SLC4A8, GNB1, TMEM237, VANGL1, SPRED2, TMX4,
YES1, CIB1, SLC25A23, NCAM1, GOLGA7, ABCB1, PDE8A, GPR39, EFR3B, CTNNB1, AKAP5, DISP1, SRPX, SLC43A1, STX2, ANTXR2, PANX2, ATP1A2, MTCL2, ITPRIP, BSG, RSPRY1, ATP5MJ, C9, TTC7A,
MARCHF7, PCNX3, DAD1, MCAM, SCCPDH, PTGS2, FLVCR1, NDC1, ANTXR1, LRRC8C, LRP6, SERPINF2, SH3BP4, LRRC8B, CD276, FRMD3, SLC30A1, SLC4A4, SLC47A1, ATP1B3, PLPP1, KIRREL1, OPA3, STON2, ULBP2,
CDH11, BRI3BP, RHBDF1, EEPD1, ITGA1, SLC7A11, TMEM255A, FMNL3, ARHGAP22, CD46, FZD1, PTPRG, SLC7A5, GNAQ, CALHM5, EPHA3
